Organism: Homo sapiens
Source: Enrichr library Allen Brain Atlas 10x scRNA 2021
Set type: marker genes of a cell type
Resource: https://portal.brain-map.org/

Up-regulated or higher (177):
ABCC8, ABITRAM, ACTR1B, ADAM9, ADCY5, AGAP2, AGBL3, ARF1, ARF3, ARF5, ARPC2, ASPHD2, ATG10, ATP2B1-AS1, B3GALNT2, BAHCC1, BLCAP, BLMH, BNIP3, BRD4, BRMS1L, C12orf76, CAB39L, CCNYL1, CDC23,
CELF2-AS2, CHD8, CHGA, CHGB, CNIH3, CNTRL, COMMD2, COMT, CRLS1, CSGALNACT2, CTBP2, CTTNBP2NL, CX3CL1, DEGS1, DENND11, DENND2A, DGKH, DLG5, DNMT1, DPYSL4, DUSP1, EED, EIF1B-AS1, EIF2AK3, ENDOV,
ERCC6, ETS2, EXTL3, FAM131A, FAM153A, FARP2, FBXL3, FGD5-AS1, FILIP1L, FLACC1, FMNL1, G2E3, GABPB2, GARS1, GASK1B, GNB4, GNL3, GNPNAT1, GOPC, GORASP2, GOSR1, GPD2, GSE1, GUF1, HAGH,
HM13, HNRNPF, IFNAR1, IFNGR2, INSYN2A, IPO7, JAKMIP3, KCNA6, KRTAP5-AS1, LDHA, LGMN, LOC100130459, LOC101926915, LOC101928095, LOC102723390, LOC102724364, LOC105369163, LOC105369172, LOC105370559, LOC105373192, LOC105375383, LOC105378763, LOC645544, LOC646241, LRRC37BP1,
MAFK, MAK, MAPRE3, MBD2, MCTP2, MDFIC, MIS18BP1, MPP1, MSRB3, MTURN, MZT1, NAB2, NEDD9, NFIC, NNAT, NR4A1, NT5C3B, OFD1, PA2G4, PACRGL, PAIP2, PARP2, PCNT, PER1, PITPNA,
PNPLA7, POC1B, POLA1, PPP2R1B, PPP4R3A, RALA, RAP1B, RNF112, RPS20, SDC3, SEC23B, SERBP1, SETD7, SLK, SMURF2, SOCS5, SPATA2L, SPCS3, SPRY2, ST7L, SUMO2, SUSD6, SWAP70, SYNM, SYT12,
SYT5, TACC2, TCEAL8, THUMPD2, TMEM184B, TMUB2, TNFAIP1, TOMM5, TRRAP, TSHZ1, TTN-AS1, TUBA4A, TYW5, UBC, UBE2Q2P1, UBE2QL1, UBR7, UXS1, VIPR1, WDR47, WWTR1, XIST, ZBTB43, ZFYVE27, ZNF503,
ZNF876P, ZNRF2

Down-regulated or lower (26):
EPHA6 DOCK9 NCALD VWC2 KCNC2 CADM1 KCNAB1 SRGAP3 ATRNL1 TENM2 KLHL32 PRR16 LOC105369762 HS6ST3 CAMK2N1 SYN2 UNC5D SATB1-AS1 DAB1 ROBO1 KCTD16 TCF4 KCND2 CNTN5 CADM3
SLC44A5

Gene list: Human Exc L5-6 FEZF2 CFTR
